microRNA set: establishment of mitotic spindle orientation (GO:0000132)
Species: Rattus norvegicus
Database: miEAA, GO Annotations indirect mature

microRNAs (5):
- rno-miR-290
- rno-miR-124-3p
- rno-miR-29b-3p
- rno-miR-1-3p
- rno-miR-139-5p
